molybdopterin cofactor metabolic process
Danio rerio, Gene Ontology annotations

The chemical reactions and pathways involving the molybdopterin cofactor (Moco), essential for the catalytic activity of some enzymes, e.g. sulfite oxidase, xanthine dehydrogenase, and aldehyde oxidase. The cofactor consists of a mononuclear molybdenum (Mo-molybdopterin) or tungsten ion (W-molybdopterin) coordinated by one or two molybdopterin ligands.

Identifier: GO:0043545
Synonyms: Moco metabolic process; Moco metabolism; molybdopterin cofactor metabolism
Parent terms: is a organophosphate metabolic process; is a prosthetic group metabolic process
Child terms with annotated genes: Mo-molybdopterin cofactor metabolic process (6); molybdopterin cofactor biosynthetic process (6)
Aspect: biological process
Evidence codes: IBA biological aspect of ancestor

Genes annotated directly (1):
- mocos (molybdenum cofactor sulfurase): involved in, IBA

Further genes annotated to more specific terms (5):
gphna gphnb mocs1 mocs2 mocs3
